Organism: Homo sapiens
Source: ChEA3 tissue library, endocrine glands
Content: genes co-expressed with the factor in samples of this tissue

Co-expressed genes (300):
USP28, ZNF395, AK9, RIGI, TTC17, TADA2A, DCAF17, SPEF2, AC073055.2, SEPTIN12, MAST4, TEX11, ARFGEF1, ADAR, SENP7, ZNF354C, NSD1, RP11-312J18.5, KLRK1, AADAT, ZNF250, DPPA3, MINDY4, ACSM6, RP11-462B18.1,
LPIN3, RHEBL1, CPAP, RP11-43P5.1, TUBB8, RPL12P13, PHF3, LARS1, ARHGAP42P5, PLD5, DDX60, UBTFL11, RP11-680E19.1, PTCH1, PNPO, IFT88, KHDC3L, SCGB2A2, DAW1, STK31, B3GAT2, MOGAT3, GPR83, FAABTP, ARHGEF26,
EEF1A1P31, DNAJB5P1, LYPD4, BUB3P1, MTND4P6, MLLT10, RPL23AP15, RPRD2, GRIP1, GRIN3B, HNF4A, AL592183.1, S100PBP, CHMP4B, PRR16, AC008686.1, LRRC4C, TTL, HMGN1P14, ARHGEF12, BMPR1A, DNAH3, CYP2C19, PCDHGB6, PAX5,
FZD7, RP11-1016B18.1, SPATA4, MTMR12, GOPC, RP1-27O5.3, AVIL, FBXL17, PDCD4, DDX4, ANP32BP3, RNF168, PSIP1, GPR35, ESRRB, DSTYK, SATB1, RBFOX3, STOX2, SLC44A1, LAMB4, TBC1D5, ZMYND10, RNF122, MGAT4EP,
ZC3H14, ATRX, CPEB1, BUB1, PATJ, WIPF3, ZNF462, ANK3, IFT172, GTF3C2, TUBGCP5, DIS3L, TNFRSF19, PCDH17, SSR1, CNOT6L, CAMK2B, CEP63, C3orf18, PCDHB5, SCN11A, SEMA4C, ZSCAN23, PCDHGA10, RPGRIP1,
KCNH6, IL10, RLN2, IFT74, AHCTF1, MACC1, C10orf67, TCL1B, MTMR8, DDX50, CFAP97, DNAJC5G, PLEKHD1, KLF17, GCNT4, CCSER2, C22orf46P, FBXO45, NPAP1, ACAP2, HERC5, SP100, LRRFIP1, CEP104, PKP2,
SLC2A4, MARCHF6, TCL1A, GCN1, RNASEH2B, TNRC18, ZXDC, KCNJ15, ZNF236, PTPRJ, LMOD3, TTPAL, RPS6KL1, SMARCC1, BACH2, USP9YP3, LRRC2, L3MBTL4, SHROOM1, ZNF618, NPIPB4, SF3A1, DBNDD1, SRGAP1, RP3-514P16.1,
DNAJC28, SNRNP200, NOX4, ARHGEF11, DNAH12, HNRNPA3P12, ITPRIPL1, COG7, XRCC5, OSBPL5, GRIN2A, SLC8A3, RP11-694O4.1, ZNF607, MYOG, SYCP2, FAM107A, TEX9, HERC2P7, TOP2B, MRTFB, CCDC121, ZNF676, CNKSR2, PCDHB17P,
GNMT, RP11-560B16.5, RBM46, GARIN1B, ENSAP1, TBX6, OR8B6P, SYNGR4, OR13C3, SPRR2F, VSX2, HMGA1P3, USP40, AC005086.2, C10orf95, BAP1, HORMAD2, DRGX, SPO11, RNF135, RPS3AP1, RP11-266L9.1, RP11-123M21.2, AC098831.4, TPM3P9,
RP11-366M4.17, RPS24P17, OR3A1, MYO18A, PCDHGA9, LETM1, RP11-138H8.4, PAX3, YPEL1, CFAP210, RP13-580B18.2, TSTD2, RUNX3, OR8B7P, SEMA4F, RPL12P34, HSPD1P11, KNL1, ZNF678, RP11-1072N2.2, STX16-NPEPL1, CYFIP1, SENP2, SIN3A, POLI,
RPL23AP62, ZHX3, PTPN13, SLFN13, AASDH, SECISBP2, CFAP410, RANP4, ARSG, GABARAPL3, CACNG2, PRG4, MYADML, TFAP2C, RP1-34L19.1, KIAA1143, RP11-467L19.8, RPL23AP28, DDX50P2, EYA1, SCO1, RP11-603B24.1, AC000367.1, OGFOD3, GFPT1,
LIMCH1, HIVEP3, TENM4, TP73, KBTBD7, DRC7, PRRG3, CHD6, CXorf58, SEC24B, EML6, PLEKHG3, RP11-295H24.3, RP3-399J4.2, MAEL, STK33, NOG, RP5-1107A17.2, FHP1, SEC11B, FOXP1, SPEN, SMARCAL1, TTC39B, SMC1B

Transcription factor: ZNF318 (zinc finger protein 318)
